# MBNL2 (muscleblind like splicing regulator 2)

Organism: Homo sapiens
Source: ChEA3 tissue library, urinary
Content: genes co-expressed with the factor in samples of this tissue

Co-expressed genes (300):
ZMYND11, IGIP, BMPR2, RNF111, PICALM, BICRAL, ERBIN, SOS2, MBNL1, CPEB4, AFF4, ANKIB1, PCMTD1, JAK2, ARHGAP5, ELF1, SMARCA2, SGMS1, PIK3CA, ARRDC3, ITPR1, DPP8, SECISBP2L, FCHSD2, VPS54,
TRIP12, HERC1, WASL, KIF16B, FEM1C, CCSER2, IRF2, SNX13, DNAJC13, RALGAPA1, MKLN1, GVINP1, WWP1, TAOK3, UBR1, HBP1, CCDC186, CTD-2623N2.3, LRCH1, PUM2, RIN2, UBR3, RP11-16E23.4, MEF2A, NIPBL,
ARFGEF1, DNAJC3, RNF38, VPS36, VPS41, VEGFD, BRD10, COG3, USP12, PPP1R12A, ZEB2, ANKRD17, EEA1, AP1G1, TMEM131, ZNF800, RFX7, HCFC2, NCOA2, TLK1, VCPIP1, NFIB, KMT2E, MAML2, NFAT5,
LARP4P, CALM2P2, WNK1, WDFY3, C9orf152, HIPK1, RP1-37M3.8, AKAP11, BLTP1, VEZF1, FNDC3A, ATXN7L1, PURA, CREBRF, HECTD1, COG5, MBD2, CPEB3, CHIC1, ITSN2, RP11-57K17.1, AC024560.3, BRAFP1, EPC2, ZNF106,
PSMA6P1, NXPE4, TRIP11, MTRNR2L10, TOB1, TRPM7, RPL7L1P12, OLA1P1, PHLDB2, GNAQ, LRRTM2, CEP295NL, RP11-96C23.12, RP11-697N18.1, TNRC6A, RP11-295H24.3, FHIP2A, AGGF1P8, ACTG1P21, BMPR1AP1, B3GNT2P1, CYCSP38, CD40LG, MTHFD1P1, TACC1,
RP11-32B5.1, CDC37L1, CERT1, DMXL1, NDUFB5P1, TEK, SEPTIN7P8, RP3-437C15.1, MTND4P14, MSNP1, PRR13P4, NFIA, DNAJB1P1, TJP1, POGLUT2P1, RP3-406A7.3, FAM120C, SEPTIN7P7, CDK13, RP11-23F23.3, DDX3Y, CHD9, POTEJ, RP11-241J12.3, SHROOM4,
R3HDM2P2, CLIC4P1, RP11-161H23.10, PAN3, RP11-157J24.1, COP1P1, SLMAP, AC005795.1, WASF4P, RP11-430C1.2, UBBP1, RP11-680L20.1, ARL2BPP2, BTNL8, RP11-572M11.2, CD180, CTA-714B7.4, AF131215.1, FLT1P1, EIF5P1, BRWD1P1, RP4-744I24.4, SDC4P, RAP1AP, CTNNA1P1,
PPM1A, RP11-615I2.3, POTEKP, CALM2P3, RPS4XP17, RANP3, RAP1BP1, RASA1, UBBP3, CACNG2, RP11-956A19.1, AC005077.7, RP11-438L7.3, RP5-972B16.2, AL138479.3, PPATP1, PTGES3P1, PTP4A1P2, NUCKS1P1, AC006028.11, RP11-356M20.1, AC104076.2, YWHAQP7, RP11-329A14.2, RP11-416L21.2,
HNRNPH1P3, MTRNR2L13, RP1-182O16.1, RP3-432I18.1, RP11-129H15.4, PTPN2P2, PRPF38AP1, ACTBP11, BIRC8, NCOA1, RPS4XP10, AC111200.7, CTC-512J14.7, CDV3P1, PDIA3P1, SEC14L1P1, RP4-803A2.1, RP3-393P12.1, RPL17P51, RP11-420L9.2, NPM1P49, RP5-837J1.1, DNAJA1P5, CNN2P10, RP11-147K6.2,
OR7E59P, RP6-218J18.2, RP11-313E4.1, FBXL17, RPL7P11, RPS4XP3, RP5-1041C10.3, TRIM34, RPL7P5, RP11-641A6.5, HLA-F, RPL7AP38, HNRNPA1P18, RP11-603K19.1, AC068137.13, AC109631.1, AC083862.6, RPS3P2, RP11-538P18.1, RPL34P33, RP11-30M20.1, RP11-529G21.3, ARFGEF2, PTMAP2, RPL21P13,
HSP90B2P, RP11-164H5.1, SH3D19, RP11-1217F2.1, UBE2HP1, ALDOAP2, RBMY2FP, RPLP1P11, RP13-75G22.1, RPL36AP6, TAX1BP1, THAP12P9, KAT2B, KRT8P5, DYNLL1P3, RP11-385M4.2, RPS23P7, CAP1P2, TNRC6B, RP11-154D3.1, XTBD1P1, AC013470.6, UBBP4, ACTBL2, FNDC9,
AC069368.3, IRAK1BP1, ARL6IP1P1, VPS13D, RP11-490K7.1, NPM1P43, PFN1P11, RP11-514O12.4, ZFP36L1, RP11-229A12.2, RP11-672L10.5, SERBP1P6, AL596220.1, ANP32BP3, CTB-85P21.1, AC108039.1, IL3, AC009502.1, RP11-126D17.1, RP11-386M24.4, RIOK3P1, RP11-185N2.1, ALDOAP1, RPL21P6, COX6CP16
